hereditary spherocytosis type 4
Caenorhabditis elegans, Alliance of Genome Resources disease annotations

A hereditary spherocytosis that has material basis in an autosomal dominant mutation of the SLC4A1 gene on chromosome 17q21.31.

Identifier: DOID:0110919
Synonyms: hereditary spherocytosis 4; HS4; SPH4; spherocytosis type 4
Parent terms: is a autosomal dominant disease; is a hereditary spherocytosis
Evidence codes: IEA electronic annotation

Associated genes (1):
- abts-4 (Anion exchange protein): implicated via orthology, IEA based on SLC4A1 (Hsa), Slc4a1 (Mmu)
